BMS-645737
Homo sapiens, Probes & Drugs

Targets (5):
- CYP3A4 (cytochrome P450 family 3 subfamily A member 4): biochemical pActivity 4.94
- FGFR1 (fibroblast growth factor receptor 1): biochemical pActivity 7.11
- FLT1 (fms related receptor tyrosine kinase 1): biochemical pActivity 6.57
- KCNH2 (potassium voltage-gated channel subfamily H member 2): biochemical pActivity 5.18
- KDR (kinase insert domain receptor): biochemical pActivity 7.6
